Organism: Mus musculus
Source: Mouse Genome Informatics, Mammalian Phenotype annotations of single-gene genotypes

Genes whose perturbation gives this phenotype (4):
- Acer1 (alkaline ceramidase 1): Acer1<tm1a(EUCOMM)Wtsi>/Acer1<tm1a(EUCOMM)Wtsi> PMID:27126290
- Hr (Hr, lysine demethylase and nuclear receptor corepressor): Hr<rh-R>/Hr<rh-R> PMID:20080498
- Tmprss6 (transmembrane serine protease 6): Tmprss6<tm1Otin>/Tmprss6<tm1Otin> PMID:18523150
- Cd109 (CD109 antigen): Cd109<tm1Mat>/Cd109<tm1Mat> PMID:22846721

Further genes annotated to more specific terms (1):
Zdhhc21

Phenotype: abnormal hair follicle infundibulum morphology
any structural anomaly of the most proximal part of the hair follicle relative to the epidermis, extending from the sebaceous duct to the epidermal surface
Identifier: MP:0010682
Synonyms: abnormal dermal pilary canal morphology; abnormal dermal piliary canal morphology; abnormal hair follicle upper segment morphology
Parent terms: is a abnormal hair follicle morphology
Child terms with annotated genes: dilated hair follicle infundibulum (3)
